Top 500 upregulated genes in mouse fat with SARS-CoV-2 infection from GEO GSE162113
Mus musculus, Enrichr library COVID-19 Related Gene Sets 2021

Study: GSE162113
Set type: gene sets from coronavirus studies: infection signatures, host interactors and screen hits
Resource: https://maayanlab.cloud/covid19/

Genes (383):
Aacs, Abhd16a, Abhd5, Acaca, Ackr1, Acsl1, Acss2, Adar, Adgrd1, Adsl, Agpat2, Aida, Aifm2, Ak2, Akap7, Aldh1l1, Angptl2, Ankfy1, Anxa7, Apex1, Apip, Por, Arl6ip1, Asb13, Ascl1,
Atg3, Atxn10, Axl, B2m, Bak1, Batf2, Bcl3, Bhlhe40, Bhlhe41, Bscl2, Bst1, Bst2, C1qa, C1qb, C1qc, C1qtnf12, C1rl, C2, C2cd2l, Cadm3, Capza2, Casp1, Casp12, Casp4, Casp8,
Ccdc25, Ccl11, Ccl7, Cd47, Cdc25b, Cdc34, Cdk2ap2, Chchd3, Chmp4b, Ciart, Cimap1c, Clec5a, Clic4, Cmc1, Cmpk2, Coq10b, Coq2, Coro1b, Cox18, Cpne8, Csf1, Ctdspl, Cxcl10, Daxx, Dbi,
Dbp, Dck, Ddt, Ddx60, Derl1, Dgat1, Dhrs7, Dhx58, Dnpep, Dram2, Draxin, Dtx3l, Ehhadh, Eif2ak2, Eif4ebp1, Elmod3, Epsti1, Etfbkmt, Exoc3l2, Fasn, Ffar2, Fxyd1, Gapdh, Gbp2, Gbp3,
Gbp5, Gbp6, Gbp7, Gfpt2, Ggct, Ginm1, Gins1, Cycs, Gpam, Gpd1, Gpr146, Hadhb, Hcar1, Hcar2, Helz2, Herc6, Hmbs, Hmox2, Hpse, Hsd17b12, Hspe1, Icam1, Id1, Idnk, Ier3,
Ifi27, Ifi35, Ifi44, Ifih1, Ifit1, Ifit2, Ifit3, Ifitm3, Ifrd2, Il10, Il18bp, Il1rl2, Il21r, Ipo4, Irak3, Irf1, Irf7, Irf9, Isg15, Isg20, Junb, Kcnh4, Kcns3, Keap1, Lap3,
Ldha, Lgals12, Lgals3bp, Lgals9, Lgi2, Lima1, Lmo4, Lrpap1, Lrrn4cl, Lsm1, Ltbr, Ly6e, Lyve1, Map2k1, Map2k3, Mfsd8, Mgst1, Milr1, Mitd1, Mlkl, Mocos, Mocs1, Mov10, Mpc1, Mrap,
Mrpl17, Mrpl30, Mtfr1l, Mx1, Mx2, Myd88, Nmi, Nampt, Natd1, Ncln, Ndufa1, Ninj1, Nit2, Nlrc5, Nmnat3, Nnmt, Nr1d2, Nr1h3, Nsmce1, Ntsr2, Nudt7, Nxnl1, Oas2, Oas3, Ogfr,
Ola1, Opn3, Osmr, Parp10, Parp11, Parp12, Parp14, Parp3, Parp9, Pcsk4, Pdha1, Pdk1, Pdp2, Per3, Pex13, Pex14, Pex16, Pex19, Pex3, Pf4, Pgm2, Pgrmc1, Plac8, Plekha4, Plod3,
Plppr3, Pml, Pnp, Pnpt1, Rbp7, Pomp, Prkce, Prps1, Psma2, Psma3, Psma4, Psma5, Psma6, Psma7, Psmb10, Psmb2, Psmb8, Psmb9, Psmc5, Psme1, Psme2, Ptges, Pttg1, Pxmp2, Pmp22, Rab34,
Rai2, Rasa3, Rasl11b, Rbm43, Retn, Rgl3, Rigi, Rmdn3, Rnf114, Rnf19b, Rnf213, Rnf31, Rnpep, Rpp25, Rrp9, Rsad2, Rtn4rl2, Rtp4, Samd9l, Sar1b, Sass6, Sbno2, Scand1, Sccpdh, Sdc3,
Sdr42e1, Sertad1, Setdb2, Sgta, Shisa5, Siglec1, Slc1a3, Slc1a5, Slc22a4, Slc25a1, Gda, Slc25a22, Slc27a1, Slc39a1, Slc43a1, Slc43a3, Slc5a6, Slc61a1, Slfn5, Slirp, Smpdl3b, Sntb1, Snx10, Snx2, Acat2,
Socs1, Socs3, Sod2, Sorbs1, Xdh, Sp100, Sp110, Sp140, Spats2l, Spg21, Spryd7, Sptlc1, Sra1, Srebf1, Srpx, Ssbp4, St3gal4, Stat1, Stat2, Stat3, Steap3, Stoml2, Sugct, Sumf2, Syne3,
Taf10, Taldo1, Tap1, Tap2, Tapbp, Tapbpl, Tbx3, Me1, Tdrp, Tef, Tgfbr2, Tgm1, Themis2, Timd4, Timeless, Tkt, Tlcd2, Tlr3, Tmco4, Tmem106a, Tmem120a, Tmem120b, Tmem14c, Tmt1b, Tnfaip8,
Tnfrsf1a, Tob1, Tor1aip1, Tor1aip2, Tor3a, Trafd1, Trim14, Trim21, Trim25, Trim5, Tspan31, Tspan4, Tubb6, Uap1, Uba7, Ube2l6, Ugdh, Ung, Usp18, Vegfa, Whamm, Xaf1, Xbp1, Xrn2, Ypel5,
Zbp1, Zc3h12a, Zc3hav1, Zcchc2, Zfp36l2, Znfx1, Znhit1
